TTTY15 (testis expressed transcript, Y-linked 15)
Homo sapiens, LncTarD

Positively regulated targets (1):
- TBX4 (T-box transcription factor 4): Non-small cell lung cancer, DNA methylation, cell proliferation(+);cell migration(+);cell invasion(+);cell cycle(+); PMID 31311130

Negatively regulated targets (3):
- let-7: Prostate cancer, sponge, cancer progression(+); PMID 30527798
- let-7i-5p: Myocardial ischemia, apoptosis process(+);mitochondrial function(-); PMID 32926961
- miR-455-5p: Myocardial infarction, cell migration(-);cell invasion(-);apoptosis process(-); PMID 30898696

Targets, other relation (1):
- DNMT3A (DNA methyltransferase 3 alpha): Non-small cell lung cancer, interact with protein, cell proliferation(+);cell migration(+);cell invasion(+);cell cycle(+); PMID 31311130
